Set: Metaphyseal Chondrodysplasia
Species: Homo sapiens
Database: Enrichr library GeDiPNet 2023
Set type: genes associated with a disease
Resource: http://gedipnet.bicnirrh.res.in/

Genes (12):
- AIFM1 (apoptosis inducing factor mitochondria associated 1)
- SRP54 (signal recognition particle 54)
- DNAJC21 (DnaJ heat shock protein family (Hsp40) member C21)
- PTH1R (parathyroid hormone 1 receptor)
- HDAC6 (histone deacetylase 6)
- SBDS (SBDS ribosome maturation factor)
- RMRP (RNA component of mitochondrial RNA processing endoribonuclease)
- GPX4 (glutathione peroxidase 4)
- CWC27 (CWC27 spliceosome associated cyclophilin)
- FGFR3 (fibroblast growth factor receptor 3)
- FBN1 (fibrillin 1)
- MMP13 (matrix metallopeptidase 13)
